Organism: Homo sapiens
Source: Harmonizome dataset GO Biological Process Annotations 2023
Set type: biological process
Association: gene-biological process associations from curated gene annotations
Measurement: association by literature curation

Genes (52):
MRM2, BCDIN3D, AARS2, DTWD1, QTRT1, NSUN6, HENMT1, APOBEC3F, JMJD6, HNRNPAB, APOBEC1, ADARB1, NAT10, TRMT9B, TRMT1, ALKBH1, NSUN2, METTL1, TRDMT1, OSGEP, MEPCE, FTSJ1, SSB, RBM15, PUS7L,
ADAR, PARN, TRUB1, LCMT2, THG1L, NOP10, APOBEC3G, MRM1, METTL6, A1CF, WDR4, METTL2B, SARS1, FTSJ3, PUS7, PUS3, TFB1M, KTI12, ANKRD16, RBM15B, ELP5, AARS1, DTWD2, METTL3, THUMPD1,
TRIT1, TSR3

Gene set: RNA modification
The covalent alteration of one or more nucleotides within an RNA molecule to produce an RNA molecule with a sequence that differs from that coded genetically. (Gene Ontology, GO_0009451)
Link: http://amigo.geneontology.org/amigo/term/GO_0009451
